Organism: Homo sapiens
Source: miEAA, miRPathDB Reactome mature

microRNAs (1):
- hsa-miR-223-3p

microRNA set: Nicotinate metabolism
